Organism: Homo sapiens
Source: MSigDB 2026.2.Hs, GO biological process

Members (191):
IL5, STAT1, TGFB1, TNFRSF11A, POU4F2, MTURN, KDM1A, HOXA9, TCTA, ANKRD54, PTK2B, CIB1, TNFAIP6, H4C13, NOTCH2, RUNX1, H4C8, IL12B, LIF, MIR125B1, MAFB, PAF1, DUSP18, NCKAP1L, CAMK4,
MEF2C, H4C14, H4C3, TFE3, HSPA1B, TMEM178A, DCSTAMP, TREM2, INHA, EVI2B, CASP8, CEBPB, KAT7, MIR221, KLF13, H4C9, HMGB2, CALCA, TLR4, LYN, TESC, PRMT6, H4C4, MTOR, LDB1,
H4C12, TYROBP, ETS1, EIF6, H4C16, ZFP36, ZFPM1, GLUL, PRKDC, FOXO3, THPO, RIPK1, ADIPOQ, FES, LILRB4, PTPN2, MPL, IL17A, RAB7B, LEF1, LRRC17, IL23A, EEIG1, FBXW7, IRF7,
ARNT, MEIS2, HSF1, HCLS1, BRD1, BGLAP, PITHD1, TNF, TM4SF19, NEDD9, FOXP1, CDC73, CSF3, CARTPT, FADD, PRKCA, CTNNBIP1, GATA1, RBM15, H4C15, OCSTAMP, CORO1C, CEACAM1, PRDM16, TAL1,
INPP5D, CNOT4, IFNG, RHEX, H4C2, TNFSF11, MYB, CD4, QKI, FSTL3, FAXDC2, RPTOR, SKIC8, ZFP36L1, ACVR2A, KISS1, PLA2G3, H4C5, MYC, HAX1, HSPA1A, HLA-DRB1, IL23R, TAOK3, ZNF16,
H4C11, CSF1, RARA, IL4, KISS1R, MAPK14, PPARGC1B, POU4F1, PRMT1, HOXB8, ZNF675, LEO1, SCIN, MED1, HSPA9, LILRB3, TMEM64, H4C1, RCOR1, IL34, FBN1, APCS, HIF1A, GPR55, CTR9,
ABCB10, LTF, TRIB1, STAT5B, LILRB1, ACIN1, STAC2, PPP3CA, MIMS2, DLK1, PURB, CD74, MIR222, ERFE, PF4, GPR137, ID2, HOXA7, TRAF6, H4C6, MEIS1, P4HTM, L3MBTL1, CCR1, CDK6,
ZBTB16, PRXL2A, MIR145, SPI1, TLR3, GPR137B, STAT3, CCL3, ISG15, INHBA, MIR223, C1QC, HOXA5, ACVR1B, UBASH3B, MIR486-1

Gene set: GOBP_REGULATION_OF_MYELOID_CELL_DIFFERENTIATION
regulation of myeloid cell differentiation
Exact source: GO:0045637
